Organism: Mus musculus
Source: Gene Ontology annotations
Aspect: molecular function
Evidence codes: IEA electronic annotation; ISO sequence orthology

Genes annotated directly (1):
- Abcc1 (ATP-binding cassette, sub-family C member 1): enables, ISO; IEA

Further genes annotated to more specific terms (6):
Abcb11, Abcc3, Abcc4, Abcd1, Abcg1, Abcg4

GO term: ATPase-coupled lipid transmembrane transporter activity
Enables the transfer of a solute or solutes from one side of a membrane to the other according to the reaction: ATP + H2O + lipid(in) = ADP + phosphate + lipid(out).
Identifier: GO:0034040
Synonyms: ATP-dependent lipid transmembrane transporter activity
Parent terms: is a ATPase-coupled transmembrane transporter activity; is a lipid transmembrane transporter activity
Child terms with annotated genes: ABC-type bile acid transporter activity (3); ABC-type fatty-acyl-CoA transporter activity (1); ABC-type sterol transporter activity (2)
